GO term: positive regulation of type III hypersensitivity
Species: Rattus norvegicus
Database: Gene Ontology annotations
Description: Any process that activates or increases the frequency, rate or extent of type III hypersensitivity, a type of inflammatory response.
Identifier: GO:0001805
Synonyms: up regulation of type III hypersensitivity; up-regulation of type III hypersensitivity; upregulation of type III hypersensitivity
Parent terms: is a regulation of type III hypersensitivity; is a positive regulation of hypersensitivity; is a positive regulation of myeloid leukocyte mediated immunity; is a positive regulation of immunoglobulin mediated immune response
Regulates: positively regulates type III hypersensitivity
Aspect: biological process
Evidence codes: IMP mutant phenotype; ISO sequence orthology

Genes annotated directly (1):
- Btk (Bruton tyrosine kinase): involved in, IMP PMID:22228807

Genes annotated directly: acts upstream of or within, ISO (4):
- Fcer1g (Fc epsilon receptor Ig)
- Fcgr1a (Fc gamma receptor 1A)
- Fcgr2a (Fc gamma receptor 2A)
- LOC134481532 (low affinity immunoglobulin gamma Fc region receptor III)
